Gene list: GOMF_BETA_2_MICROGLOBULIN_BINDING
Species: Mus musculus
Database: MSigDB 2026.2.Mm, GO molecular function
Description: beta-2-microglobulin binding
Exact source: GO:0030881

Members (22):
- Fcgrt (Fc fragment of IgG receptor and transporter)
- H2-D1 (histocompatibility 2, D region locus 1)
- H2-K1 (histocompatibility 2, K1, K region)
- H2-M1 (histocompatibility 2, M region locus 1)
- H2-M10.1 (histocompatibility 2, M region locus 10.1)
- H2-M10.2 (histocompatibility 2, M region locus 10.2)
- H2-M10.4 (histocompatibility 2, M region locus 10.4)
- H2-M11 (histocompatibility 2, M region locus 11)
- H2-M2 (histocompatibility 2, M region locus 2)
- H2-M3 (histocompatibility 2, M region locus 3)
- H2-M9 (histocompatibility 2, M region locus 9)
- H2-Q1 (histocompatibility 2, Q region locus 1)
- H2-Q10 (histocompatibility 2, Q region locus 10)
- H2-Q2 (histocompatibility 2, Q region locus 2)
- H2-Q4 (histocompatibility 2, Q region locus 4)
- H2-Q6 (histocompatibility 2, Q region locus 6)
- H2-Q7 (histocompatibility 2, Q region locus 7)
- H2-T23 (histocompatibility 2, T region locus 23)
- H2-T24 (histocompatibility 2, T region locus 24)
- H2-T3 (histocompatibility 2, T region locus 3)
- Hfe (homeostatic iron regulator)
- Mr1 (major histocompatibility complex, class I-related)
